# Chondrocytes, Synovium

Organism: Mus musculus
Source: singleCellBase
Tissue: Synovium

Markers, PMID 31142839 (8):
Matn3, Chadl, Chad, Sox9, Cd14, Cilp, Clu, Sox6

Papers: Distinct fibroblast subsets drive inflammation and damage in arthritis
